chaperone cofactor-dependent protein refolding (GO:0051085)
Mus musculus, miEAA, GO Annotations indirect mature

microRNAs (39):
mmu-miR-101a-3p, mmu-miR-101b-3p, mmu-miR-101c, mmu-miR-1192, mmu-miR-1199-5p, mmu-miR-124-3p, mmu-miR-129-5p, mmu-miR-155-3p, mmu-miR-181a-5p, mmu-miR-181b-5p, mmu-miR-1896, mmu-miR-1927, mmu-miR-1983, mmu-miR-1a-3p, mmu-miR-214-3p, mmu-miR-26a-5p, mmu-miR-290a-3p, mmu-miR-292a-3p, mmu-miR-297a-5p, mmu-miR-298-5p, mmu-miR-3062-5p, mmu-miR-329-3p, mmu-miR-335-3p, mmu-miR-362-3p, mmu-miR-378a-3p,
mmu-miR-412-3p, mmu-miR-466i-3p, mmu-miR-466q, mmu-miR-467a-5p, mmu-miR-495-3p, mmu-miR-668-3p, mmu-miR-669h-3p, mmu-miR-669k-3p, mmu-miR-694, mmu-miR-709, mmu-miR-759, mmu-miR-761, mmu-miR-873a-5p, mmu-miR-9-5p
